GO term: positive regulation of cytoplasmic translational initiation
Species: Drosophila melanogaster
Database: Gene Ontology annotations
Description: Any process that activates or increases the frequency, rate or extent of cytoplasmic translational initiation.
Identifier: GO:1904690
Synonyms: up regulation of cytoplasmic translational initiation; up-regulation of cytoplasmic translational initiation; upregulation of cytoplasmic translational initiation
Parent terms: is a positive regulation of translational initiation; is a regulation of cytoplasmic translational initiation
Regulates: positively regulates cytoplasmic translational initiation
Aspect: biological process
Evidence codes: EXP inferred from experiment

Genes annotated directly (1):
- aub (aubergine): involved in, EXP PMID:28441530
